# KE39

Organism: Homo sapiens
Source: Harmonizome dataset CCLE Cell Line Gene Expression Profiles
Set type: cell line
Association: gene-cell line associations by differential expression of gene across cell lines
Measurement: gene expression by microarray

A immortal human stomach-derived cell line cell that has the characteristics: Human cell line derived from gastric cancer (Cell Line Ontology, CLO_0050802)

High expression (361):
PLA2G2A SPEF1 SHANK2-AS3 SIRT4 TBX4 GATA5 ETNK1 KCNA7 NDUFA10 CDC14B C2CD5 HABP4 ZNRF3 DGCR5 EXPH5 ATG4B CRLS1 NTN3 GPX5 REG3G SULT1E1 SULT1B1 PCDH7 CTSC BOD1L2
WDR93 PTGES2 ADAM3A SPINK1 BMP4 TMEM45B PGC TMPRSS5 SOX5 REG1A FAM182B AXIN2 APCDD1 LINC00486 PYDC1 PLA2G2E ZNF398 SLC2A8 CMAS AGBL3 SNCAIP H2AC15 TBXAS1 SLC6A5 AUH
NR1I3 ACSS1 SLC19A4P SLC23A2 ADAM30 SERPINA4 KCNE3 TPPP3 WNT1 KANSL1L RBBP9 MNX1 COLGALT2 ZNF154 LOC100506368 NOL4L SLC22A11 ATP1B4 ACTR5 PPP1R7 PDRG1 ODAM TMEM33 CCK CCDC170
NOTUM LYZ CPT2 KITLG GGH ETFRF1 LOC574538 NUDT4 SIAE IER5L NDUFS1 LOC100506557 SEPTIN2 NKD1 ID1 LOC339166 BPESC1 LGR5 CHRM5 NFE2L2 YTHDF3 LINC00309 GPR17 PDS5A CLDN2
C8A ELF5 TPD52L3 YAP1 LMBR1 LOC200772 VSIG2 CHKA CDC50B REG1CP KRAS ACTR3B SYNGAP1 PYY TTPA CTAGE11P DUSP28 SDHD ABCG8 BPIFB1 RBM12B-AS1 TSPAN32 TSC22D1 ELOA2 NDRG2
SLC2A4 PROX1-AS1 OR3A3 CYP7A1 WWP1 MTERF4 PRPSAP1 KBTBD3 ADAMTSL5 GATC MYH4 EDAR KCNJ2 C20orf202 AIFM1 FREM2 SLC40A1 C1GALT1 LOC100128239 TRAK1 ZNF212 CENATAC SPATA32 DNAI7 GPX2
CHMP4C LINC01587 OR2W1 NMNAT3 OPRM1 SULT1C2 MS4A5 DHRS1 H2BC13 AGFG1 ACTL8 POU2AF3 PCDHB1 GCM1 SPTLC3 ETFB CCER1 PRF1 APMAP GABRA6 TRIB1 ADH1A TRAV24 SCP2 DLAT
OSBPL7 UBE2K TRPT1 MAIP1 KIF3B KMT5B IDH3B HINFP LOC100506302 MFSD2A FERMT1 CIMIP4 EXOC1 LOC100505570 GUF1 TBR1 REG3A CLRN1 SYNE2 ADH6 COQ9 TECTA ANKEF1 TASP1 LINC00477
COLCA1 FAM186A COPS8 FOS ZKSCAN1 CDC42BPG BCLAF3 CDKN2B GREP1 ZC2HC1C CTSE PSD4 TTC12 CAPN5 ZFAND1 RNPEPL1 NCOA2 BBLN FTCDNL1 COG6 KCND3 PAQR8 GCC2 FGF20 GLDC
AP5S1 ZNF684 C11orf21 KIF16B ADH1C PDYN RAB40B RASEF PRAG1 ACTR3C POU5F1P4 TMEM230 RNF214 HS3ST5 LOC100652768 ADAMTSL2 ATP5F1B BBS1 UGT1A6 ALDOB MTCH2 GLS2 TYW5 IL10 TULP2
SMIM2-AS1 CLRN3 REG1B ADGRE3 VSIG10L FAM47A PLAGL2 ANXA9 KLF3 CSTL1 GSAP PDHA1 CCDC42 RALGPS1 MLH3 PGM2 SF3B1 ADRA1A OPLAH SNTB1 ZNF503 TUSC7 FUT9 RAPGEF4 CCSER1
FOXQ1 PRLHR KCNJ2-AS1 MRPS18C GATM OXR1 NFS1 UBE2U DECR1 GSTK1 ACAD8 PARS2 TRNT1 OR1A1 FASTKD5 RASL11B LOC728743 MORC2-AS1 RAB17 C9 PER2 GARNL3 FOXRED1 LINC00323 IMPA1
SPATA13 UBE4A H2BW2 SLC6A1 TM9SF4 OMP IFNK BDH1 ACKR5 BOK TRBV7-8 PIGZ SWI5 SYF2 LYVE1 F5 TRIM24 RAD54B KNG1 CEMIP2 LOC100130815 LOC100505978 LINC00290 FUT2 MMP7
CHURC1 DMBX1 GATA6 ALAD ASGR1 TMC5 FHIP1A GCKR APOL5 VMA12 TTC41P LTB4R2 EBAG9 DCANP1 BCL2L1 COPS5 INSIG2 ZNF449 FAM227B ASXL1 MIPEP FFAR1 C20orf141 NADK2 RPS20
SLC22A6 SERPINA3 C15orf32 ZNF836 NAALADL2 PCNA FGFR3 LINC00410 ZNF786 LOC100506530 MTX2

Low expression (160):
COMMD8, CES2, TIMM23, LOC100289092, HSD17B12, ZNF211, TAF9B, TSPYL4, CASP16P, GBE1, PIGB, ASCC1, GYS2, LSS, ARPP19, ARL13B, LRBA, CSGALNACT2, SAR1A, RBMXL2, PPIE, RPS6KC1, NUDT16, SCRN3, TNFRSF17,
FCER2, PDGFRB, KCTD16, TCTN1, TPST1, USH2A, JMY, GNPDA2, HERC4, LEO1, WFDC10B, TBC1D13, ADAM2, ZNF420, SPPL2C, HCRT, ZNF615, SLC32A1, UNC5C, DUOX2, ZNF551, LRRC49, ITGB1BP1, PPP3CB, ZNF605,
TNRC6C, SPPL2A, PADI3, BMS1, MAPK6, ZNF268, PAF1, TUBA1A, ZNF416, BNIP2, APOOL, VCF2, PIP4P2, SPIN4, HDAC10, SDHAF3, LOC284294, FST, ARL6, SUPV3L1, CYP2R1, APOBEC3B, COX11, ACOT12, WAC,
MN1, DDA1, LOC100506175, APRG1, ZNF480, SKAP2, MTX3, TRIQK, KHDC1, ZNF248, TRANK1, SLC22A17, ABCA11P, OR10A5, NEU1, HMCN1, LOC100505878, LIMD2, LOC339298, ARL9, TBCB, STAT4, LOC100505776, CRYAA, SSBP2,
TRAFD1, EEFSEC, SACS, LACTB2, PALS2, ZNF10, LTA, EGF, VPS18, SEPTIN4, LALBA, COPG2, ATP10D, UBE2D3, CRACR2A, TREH, CREM, VEZF1, ZNF585A, KIF5B, L3MBTL3, AXDND1, NICOL1, RAPGEF1, PFN2,
ZNF669, GCGR, CHST7, DNALI1, GPR50, YME1L1, KIFC3, UROC1, PBDC1, DNAJA1, MAP7D1, CDO1, HYLS1, PPP2R5D, FAM194C, ARHGAP22, ZXDA, HRC, MICAL1, FAM13C, ZNF708, XGY2, KCNA1, C19orf12, INSM1,
KCNK15, ZDHHC4, AZGP1P1, MIA3, GCA, H3C7, VPS35L, BRD4, TRIM65, JPT1
